Organism: Homo sapiens
Source: Enrichr library BioPlex 2017
Set type: proteins that physically interact with the named protein or belong to its complex
Resource: http://bioplex.hms.harvard.edu/

Genes (17):
ARIH1, CCDC102B, PRMT3, AHCYL2, GRAMD1B, NCKIPSD, NAP1L5, ARHGAP22, KLHL10, RPS2, ITGB1BP2, KANK4, GPR156, SLX4IP, BMX, PCBP3, GPBP1L1

Gene set: PDCD2L
